# Mutilating palmoplantar keratoderma with periorificial keratotic plaques ORPHA:659

Organism: Homo sapiens
Source: Enrichr library Orphanet Augmented 2021
Set type: genes associated with a disease
Resource: http://www.orphadata.org/

Genes (103):
- ADGRG6 (adhesion G protein-coupled receptor G6)
- AJUBA (ajuba LIM protein)
- AMOTL2 (angiomotin like 2)
- ARL1 (ARF like GTPase 1)
- BAIAP2L1 (BAR/IMD domain containing adaptor protein 2 like 1)
- BCAR1 (BCAR1 scaffold protein, Cas family member)
- CAMSAP2 (calmodulin regulated spectrin associated protein family member 2)
- CAP2 (cyclase associated actin cytoskeleton regulatory protein 2)
- CCND1 (cyclin D1)
- CD276 (CD276 molecule)
- CEP170B (centrosomal protein 170B)
- CLDN1 (claudin 1)
- CLDN12 (claudin 12)
- COL12A1 (collagen type XII alpha 1 chain)
- CTNND1 (catenin delta 1)
- DAG1 (dystroglycan 1)
- DLG5 (discs large MAGUK scaffold protein 5)
- DSG2 (desmoglein 2)
- DSP (desmoplakin)
- DSTN (destrin, actin depolymerizing factor)
- EGFR (epidermal growth factor receptor)
- EMP2 (epithelial membrane protein 2)
- ENAH (ENAH actin regulator)
- EPB41L4B (erythrocyte membrane protein band 4.1 like 4B)
- ERRFI1 (ERBB receptor feedback inhibitor 1)
- FAT1 (FAT atypical cadherin 1)
- FERMT1 (FERM domain containing kindlin 1)
- FKBP9 (FKBP prolyl isomerase 9)
- FRMD6 (FERM domain containing 6)
- FZD6 (frizzled class receptor 6)
- GAREM1 (GRB2 associated regulator of MAPK1 subtype 1)
- GNG12 (G protein subunit gamma 12)
- GPC1 (glypican 1)
- HACD2 (3-hydroxyacyl-CoA dehydratase 2)
- KCTD3 (potassium channel tetramerization domain containing 3)
- KIAA1217 (KIAA1217)
- LAMA3 (laminin subunit alpha 3)
- LAMB1 (laminin subunit beta 1)
- LGR4 (leucine rich repeat containing G protein-coupled receptor 4)
- LPIN3 (lipin 3)
- LRIG3 (leucine rich repeats and immunoglobulin like domains 3)
- LRP11 (LDL receptor related protein 11)
- LRRC1 (leucine rich repeat containing 1)
- LURAP1L (leucine rich adaptor protein 1 like)
- MAL2 (mal, T cell differentiation protein 2)
- MBTPS2 (membrane bound transcription factor peptidase, site 2)
- MET (MET proto-oncogene, receptor tyrosine kinase)
- MID1 (midline 1)
- MYO1B (myosin IB)
- MYO5B (myosin VB)
- MYO6 (myosin VI)
- NCKAP1 (NCK associated protein 1)
- NDFIP2 (Nedd4 family interacting protein 2)
- NR2F2 (nuclear receptor subfamily 2 group F member 2)
- P4HA2 (prolyl 4-hydroxylase subunit alpha 2)
- PACSIN3 (protein kinase C and casein kinase substrate in neurons 3)
- PARVA (parvin alpha)
- PAWR (pro-apoptotic WT1 regulator)
- PCYOX1 (prenylcysteine oxidase 1)
- PERP (p53 apoptosis effector related to PMP22)
- PHKA1 (phosphorylase kinase regulatory subunit alpha 1)
- PLOD2 (procollagen-lysine,2-oxoglutarate 5-dioxygenase 2)
- PLS3 (plastin 3)
- PPIC (peptidylprolyl isomerase C)
- PTPN21 (protein tyrosine phosphatase non-receptor type 21)
- PTPN3 (protein tyrosine phosphatase non-receptor type 3)
- PTPRF (protein tyrosine phosphatase receptor type F)
- PTPRK (protein tyrosine phosphatase receptor type K)
- RBFOX2 (RNA binding fox-1 homolog 2)
- RHBDF1 (rhomboid 5 homolog 1)
- RHOD (ras homolog family member D)
- RND3 (Rho family GTPase 3)
- RTKN (rhotekin)
- S100A16 (S100 calcium binding protein A16)
- SDC1 (syndecan 1)
- SDC4 (syndecan 4)
- SEPTIN10 (septin 10)
- SH2D4A (SH2 domain containing 4A)
- SH3D19 (SH3 domain containing 19)
- SHROOM3 (shroom family member 3)
- SLC39A14 (solute carrier family 39 member 14)
- SLC44A3 (solute carrier family 44 member 3)
- SNX7 (sorting nexin 7)
- SOWAHC (sosondowah ankyrin repeat domain family member C)
- SOX9 (SRY-box transcription factor 9)
- TANC1 (tetratricopeptide repeat, ankyrin repeat and coiled-coil containing 1)
- TEAD1 (TEA domain transcription factor 1)
- TEAD3 (TEA domain transcription factor 3)
- TFAP2A (transcription factor AP-2 alpha)
- THSD4 (thrombospondin type 1 domain containing 4)
- TJP1 (tight junction protein 1)
- TMEM54 (transmembrane protein 54)
- TOM1L1 (target of myb1 like 1 membrane trafficking protein)
- TPBG (trophoblast glycoprotein)
- TRPV3 (transient receptor potential cation channel subfamily V member 3)
- TSPAN6 (tetraspanin 6)
- TUFT1 (tuftelin 1)
- TWF1 (twinfilin actin binding protein 1)
- WASL (WASP like actin nucleation promoting factor)
- WWTR1 (WW domain containing transcription regulator 1)
- YAP1 (Yes1 associated transcriptional regulator)
- YES1 (YES proto-oncogene 1, Src family tyrosine kinase)
- ZDHHC9 (zDHHC palmitoyltransferase 9)
